Organism: Arabidopsis thaliana
Source: Gene Ontology annotations
Aspect: molecular function
Evidence codes: IEA electronic annotation

Genes annotated directly (1):
- INH3 (inhibitor-3): enables, IEA

GO term: protein serine/threonine phosphatase inhibitor activity
Binds to and stops, prevents or reduces the activity of a serine/threonine protein phosphatase, an enzyme that catalyzes the reaction: protein serine/threonine phosphate + H2O = protein serine/threonine + phosphate.
Identifier: GO:0004865
Parent terms: is a protein phosphatase inhibitor activity
